# PMC7160301-Data Sheet 1.xlsx-Sup Table 9-Not Interacting With APP Or NRF1 NRF1

Organism: Homo sapiens
Source: Enrichr library Rummagene transcription factors
Set type: gene sets mined from supplementary tables of open-access papers
Resource: https://rummagene.com/

Genes (115):
ADAM22, ADRA1D, AFF2, AHCTF1, AMPD2, ANKHD1, ANKHD1-EIF4EBP3, ANKRD11, APLP2, ARHGEF2, ARHGEF7, ATP1A1, ATP2A2, ATP2A3, BDKRB2, BECN1, BTBD8, C9, CA12, CD4, CD81, CFAP263, CIT, COG4, CPLX1,
CYP2C18, CYP2C19, CYP2C9, DAPK3, DAXX, DLG2, DNAJB5, DVL3, EDEM1, EIF3D, EIF4EBP2, ELAVL3, ERBB3, GNA11, GRK6, HERC3, HIF1A, IGSF8, INTS4, ITGA3, KCNH2, KCTD10, KIF23, KRT13, KRT9,
LTBP1, MANBAL, MATN2, MPZL1, MRPS5, NCOA2, NLRC5, NOL10, NOS1, NOS2, NTAQ1, NXF1, P4HA3, PBX1, PCDHA6, PCDHA8, PDE4DIP, PDS5A, PLCB1, PPARD, PPP1R12B, PRKAR1A, PRKG1, PSMD2, PSMD8,
PTPN11, PTPN14, PYGM, RASSF2, RHOB, RHOT2, RIGI, RIN3, RXRG, SAP25, SCARB1, SEL1L, SEPTIN8, SF1, SHQ1, SKI, SKP2, SMAD7, SPC25, STIM1, SYNRG, TFIP11, THRAP3, TNPO3, TPM3,
TRA2A, TSC2, TSHR, TUBA4A, TUFM, TXNRD1, TYK2, UBE2J1, UBE2L3, UBE2L5, UBR2, USP19, WDR82, ZNF185, ZNF746

Study: PMC7160301
